Compound: N1-dansyl-spermine
Species: Homo sapiens
Database: Probes & Drugs

Targets (4):
- GRIN2B (glutamate ionotropic receptor NMDA type subunit 2B): blocker
- GRIN2A (glutamate ionotropic receptor NMDA type subunit 2A): blocker
- GRIN2C (glutamate ionotropic receptor NMDA type subunit 2C): blocker
- GRIN2D (glutamate ionotropic receptor NMDA type subunit 2D): blocker
